metaphase/anaphase transition of meiosis II
Schizosaccharomyces pombe, Gene Ontology annotations

The cell cycle process in which a cell progresses from metaphase to anaphase as part of meiosis II.

Identifier: GO:1990950
Synonyms: meiosis II metaphase/anaphase transition
Parent terms: is a metaphase/anaphase transition of meiotic cell cycle; is a meiosis II cell cycle process
Aspect: biological process
Evidence codes: EXP inferred from experiment; IMP mutant phenotype

Genes annotated directly (2):
- mfr1 (ubiquitin ligase Mfr1): involved in, IMP PMID:21389117
- slp1 (ubiquitin ligase Slp1): involved in, EXP PMID:21389117
